Organism: Drosophila melanogaster
Source: Alliance of Genome Resources disease annotations
Evidence codes: IEA electronic annotation

Associated genes (4):
- Tehao (tehao): implicated via orthology, IEA based on TLR4 (Hsa); IEA based on TLR2 (Hsa), TLR4 (Hsa)
- Hsc70-1 (Heat shock protein 70 cognate 1): implicated via orthology, IEA based on HSPA1B (Hsa)
- Tl (Toll): implicated via orthology, IEA based on TLR4 (Hsa); IEA based on TLR2 (Hsa), TLR4 (Hsa)
- Toll-9 (Toll-9): implicated via orthology, IEA based on TLR2 (Hsa)

Further genes annotated to more specific terms (1):
- Stat92E (Signal-transducer and activator of transcription protein at 92E)

Disease: urinary tract infection
An urinary system disease that is characterized by an infection in any part of the urinary system, including the kidneys, ureters, bladder or urethra.
Identifier: DOID:0080784
Synonyms: urinary tract infections; UTI
Parent terms: is a bacterial infectious disease; is a urinary system disease
Child terms with annotated genes: urinary schistosomiasis (1)
